Gene set: organic cation transport
Species: Homo sapiens
Database: Harmonizome dataset GO Biological Process Annotations 2015
Description: The directed movement of organic cations into, out of or within a cell, or between cells, by means of some agent such as a transporter or pore. Organic cations are atoms or small molecules with a positive charge which contain carbon in covalent linkage. (Gene Ontology, GO_0015695)
Link: http://amigo.geneontology.org/amigo/term/GO:0015695
Set type: biological process

Genes (15):
- SLC67A1 (solute carrier family 67 member 1)
- SLC47A1 (solute carrier family 47 member 1)
- SLC22A5 (solute carrier family 22 member 5)
- SLC22A2 (solute carrier family 22 member 2)
- SLC7A8 (solute carrier family 7 member 8)
- SLC25A42 (solute carrier family 25 member 42)
- SLC25A17 (solute carrier family 25 member 17)
- SLC22A13 (solute carrier family 22 member 13)
- OAZ3 (ornithine decarboxylase antizyme 3)
- SLC22A3 (solute carrier family 22 member 3)
- SLC22A1 (solute carrier family 22 member 1)
- AZIN2 (antizyme inhibitor 2)
- SLC22A16 (solute carrier family 22 member 16)
- SLC22A4 (solute carrier family 22 member 4)
- SLC22A14 (solute carrier family 22 member 14)
